Organism: Sus scrofa
Source: Gene Ontology annotations
Aspect: molecular function
Evidence codes: IBA biological aspect of ancestor; IEA electronic annotation; ISS sequence or structural similarity

Genes annotated directly (5):
- COX7A1: contributes to, IEA
- SURF1: enables, IEA
- COX2: enables, IEA; ISS | contributes to, ISS; IBA
- COX1: contributes to, ISS; IBA; IEA | enables, IEA; ISS
- COX3: contributes to, IBA | enables, IEA; ISS

GO term: cytochrome-c oxidase activity
Catalysis of the reaction: 4 Fe(II)-[cytochrome c] + O2 + 8 H+(in) = 4 Fe(III)-[cytochrome c] + 2 H2O + 4 H+(out).
Identifier: GO:0004129
Synonyms: cytochrome c oxidase activity
Parent terms: is a electron transfer activity; is a proton transmembrane transporter activity; is a oxidoreduction-driven active transmembrane transporter activity; is a oxidoreductase activity, acting on a heme group of donors; is a active monoatomic ion transmembrane transporter activity
